abnormal electroretinogram waveform feature
Mus musculus, Mouse Genome Informatics, Mammalian Phenotype annotations of single-gene genotypes

any anomaly in the pattern of the graphic record of the integrated ensemble response from many vision related neuronal and glial populations as a consequence of the serial processing within the retina, represented as changes in voltage over time after visual photonic stimulation

Identifier: MP:0012029
Synonyms: abnormal ERG waveform feature
Parent terms: is a abnormal eye physiology
Child terms with annotated genes: abnormal ERG latency (2); abnormal ERG implicit time (6); abnormal a-wave shape (71); abnormal b-wave shape (84); abnormal c-wave shape (6); absent a-wave (5); absent b-wave (4); abnormal FO-wave shape (1)

Genes whose perturbation gives this phenotype (44):
- Adrb2 (adrenergic receptor, beta 2): Adrb2<tm1Bkk>/Adrb2<tm1Bkk> PMID:23894672
- Aipl1 (aryl hydrocarbon receptor-interacting protein-like 1): Aipl1<tvrm119>/Aipl1<tvrm119> PMID:28859131
- Atf6 (activating transcription factor 6): Atf6<tm1.1Rjk>/Atf6<tm1.1Rjk> PMID:26029869
- Cacna1f (calcium channel, voltage-dependent, alpha 1F subunit): Cacna1f<tm1Ntbh>/Y PMID:16155113; Cacna1f<tm1Ntbh>/Cacna1f<tm1Ntbh> PMID:16155113; Cacna1f<tm1.1Sdie>/Y PMID:24466230; 5 more
- Cct2 (chaperonin containing TCP1 subunit 2): Cct2<em2Tiwata>/Cct2<em2Tiwata> PMID:38830954
- Cep250 (centrosomal protein 250): Cep250<tm1Jzb>/Cep250<tm1Jzb> PMID:30998843
- Cerkl (ceramide kinase-like): Cerkl<em1Gmar>/Cerkl<tm1.1Geno> PMID:32658961
- Cfap418 (cilia and flagella associated protein 418): Cfap418<em3Jyang>/Cfap418<em3Jyang> PMID:29440555
- Cnga1 (cyclic nucleotide gated channel alpha 1): Cnga1<m1Mhda>/Cnga1<m1Mhda> PMID:36115851
- Crx (cone-rod homeobox): Crx<tm1Clc>/Crx<tm1Clc> PMID:24516401; Crx<tm1.1Smgc>/Crx<tm1.1Smgc> PMID:24516401; Crx<tm1.1Smgc>/Crx<+> PMID:24516401; 2 more
- Cyp4v3 (cytochrome P450, family 4, subfamily v, polypeptide 3): Cyp4v3<em1Xsu>/Cyp4v3<em1Xsu> PMID:35230417
- Epg5 (ectopic P-granules 5 autophagy tethering factor): Epg5<tm1Ygz>/Epg5<tm1Ygz> PMID:27715390
- Fam161a (family with sequence similarity 161, member A): Fam161a<Gt(462E7)Cmhd>/Fam161a<Gt(462E7)Cmhd> PMID:24833722
- Grk1 (G protein-coupled receptor kinase 1): Grk1<tvrm207>/Grk1<tvrm207> PMID:26427409
- Grm1 (glutamate receptor, metabotropic 1): Grm1<tvrm84>/Grm1<tvrm84> PMID:26427409
- Hsp90aa1 (heat shock protein 90, alpha (cytosolic), class A member 1): Hsp90aa1<Tg(Tyr)2396BOve>/Hsp90aa1<Tg(Tyr)2396BOve> PMID:31408169
- Lpcat1 (lysophosphatidylcholine acyltransferase 1): Lpcat1<rd11>/Lpcat1<rd11> PMID:24557352
- Mef2d (myocyte enhancer factor 2D): Mef2d<tm1.2Tfur>/Mef2d<tm1.2Tfur> PMID:25757744
- Mfrp (membrane frizzled-related protein): Mfrp<rd6-2J>/Mfrp<rd6-2J>
- Mtnr1a (melatonin receptor 1A): Mtnr1a<tm1Rep>/Mtnr1a<tm1Rep> PMID:19706469
- Myo7a (myosin VIIA): Myo7a<tm1b(EUCOMM)Wtsi>/Myo7a<tm1b(EUCOMM)Wtsi> PMID:31824252; Myo7a<tm1b(EUCOMM)Wtsi>/Myo7a<+> PMID:31824252
- nob10: nob10/nob10
- Nrl (neural retina leucine zipper gene): Nrl<tm1Asw>/Nrl<tm1Asw> PMID:26247368
- Pcare (photoreceptor cilium actin regulator): Pcare<tm1Kpal>/Pcare<tm1Kpal> PMID:25616964
- Pcdh15 (protocadherin 15): Pcdh15<av-5J>/Pcdh15<av-5J> PMID:16799054; Pcdh15<av-Jfb>/Pcdh15<av-Jfb> PMID:16799054
- Pde6a (phosphodiesterase 6A, cGMP-specific, rod, alpha): Pde6a<nmf282>/Pde6a<nmf282> PMID:18849587
- Prom1 (prominin 1): Prom1<rd19>/Prom1<rd19>
- Prph2 (peripherin 2): Prph2<em1Sal>/Prph2<+> PMID:37914688; Prph2<em1Sal>/Prph2<em1Sal> PMID:37914688
- rd24: rd24/rd24
- Reep6 (receptor accessory protein 6): Reep6<em2Ruch>/Reep6<em2Ruch> PMID:28475715
- Rp2 (retinitis pigmentosa 2 homolog): Rp2<Gt(EUCJ0183f04)Hmgu>/Y PMID:25422369; Rp2<Gt(EUCJ0183f04)Hmgu>/Rp2<Gt(EUCJ0183f04)Hmgu> PMID:25422369
- Rpgrip1 (retinitis pigmentosa GTPase regulator interacting protein 1): Rpgrip1<tvrm111>/Rpgrip1<tvrm111> PMID:28859131
- Rs1 (retinoschisis (X-linked, juvenile) 1 (human)): Rs1<tm1Sie>/Y PMID:17652759; Rs1<tm1.1Rom>/Y PMID:31174210; Rs1<tm2.1Rom>/Y PMID:31174210; 1 more
- Sdccag8 (serologically defined colon cancer antigen 8): Sdccag8<Gt(OST40418)Lex>/Sdccag8<Gt(OST40418)Lex> PMID:24722439
- Sirt6 (sirtuin 6): Sirt6<tm1Fwa>/Sirt6<tm1Fwa> PMID:28448551
- Slc1a3 (solute carrier family 1 (glial high affinity glutamate transporter), member 3): Slc1a3<tm1Kta>/Slc1a3<tm1Kta> PMID:17607354
- Slc1a7 (solute carrier family 1 (glutamate transporter), member 7): Slc1a7<em1Fmul>/Slc1a7<em1Fmul> PMID:34772693
- Slc4a5 (solute carrier family 4, sodium bicarbonate cotransporter, member 5): Slc4a5<tvrm77>/Slc4a5<tvrm77> PMID:35216333
- Stra6 (stimulated by retinoic acid gene 6): Stra6<tm1.1Jvli>/Stra6<tm1.1Jvli> PMID:24852372
- Tmem218 (transmembrane protein 218): Tmem218<Gt(OST40451)Lex>/Tmem218<Gt(OST40451)Lex> PMID:25161209
- Trpm1 (transient receptor potential cation channel, subfamily M, member 1): Trpm1<nob11>/Trpm1<nob11>
- Tub (TUB bipartite transcription factor): Tub<tub>/Tub<tub> PMID:7479945
- Ush1c (USH1 protein network component harmonin): Ush1c<tm1Xzl>/Ush1c<tm1Xzl> PMID:20211154
- Yap1 (yes-associated protein 1): Yap1<tm1.1Hmc>/Yap1<+> PMID:32801350

Further genes annotated to more specific terms (61):
Hkdc1, Gt(ROSA)26Sor, Fkrp, Lztfl1, Enkd1, Epor, Tyr, Fscn2, Adam9, Pitx2, Gpr75, C5ar1, Grn, Tlcd3b, Tshr, Cfh, Bsg, Ptpn6, Ctnna1, Cwc27, Rtbdn, Cx3cr1, Cdh23, Sod1, Samd7,
Lrit3, mt-Nd6, Slc24a1, Clcc1, Mir183, Asrgl1, Ttll5, Rab28, Grm6, Opn1mw, Arl2bp, Tubgcp4, Nmnat1, Lrp5, Fam151b, Impg2, Eml1, Rp1, Gnat2, Cnga3, Hcar1, Mapk8, Rho, Agpat3, Slc38a8,
C3ar1, Fmr1, C3, Rpe65, Cep78, Rbp4, Kl, Rpgr, Irf3, Glra1, Adamtsl4
